Cell type: Melanocyte, External genitalia
Species: Mus musculus
Database: CellMarker 2.0
Cell Ontology: CL:0000148
Papers: Developmental and sexual dimorphic atlas of the prenatal mouse external genitalia at the single-cell level. Proceedings of the National Academy of Sciences of the United States of America 2021 (PMID 34155146)
Tissue: External genitalia
Condition: normal

Marker genes (3):
- Ednrb (endothelin receptor type B): experiment (PMID 34155146)
- Fabp7 (fatty acid binding protein 7, brain): experiment (PMID 34155146)
- Plp1 (proteolipid protein (myelin) 1): experiment (PMID 34155146)
